Organism: Arabidopsis thaliana
Source: Gene Ontology annotations
Aspect: molecular function
Evidence codes: IBA biological aspect of ancestor; IDA direct assay; IEA electronic annotation

Genes annotated directly (3):
- DIN10 (Raffinose synthase family protein): enables, IEA
- STS (stachyose synthase): enables, IEA
- SIP1: enables, IEA; IBA

Shown not to apply (1):
- SIP2 (seed imbibition 2): enables, IDA PMID:20739305

GO term: galactinol-sucrose galactosyltransferase activity
Catalysis of the reaction: sucrose + 1-alpha-D-galactosyl-myo-inositol = raffinose + myo-inositol.
Identifier: GO:0047274
Synonyms: galactinol:sucrose 6-galactosyl transferase activity; galactosyltransferase, galactinol-sucrose; raffinose synthase activity
Parent terms: is a galactosyltransferase activity
